Organism: Schizosaccharomyces pombe
Source: PomBase single-locus phenotype annotations

Genes whose perturbation gives this phenotype (1):
- mcm4 (MCM DNA helicase complex subunit Mcm4): mcm4delta828-911 (partial_amino_acid_deletion, Not assayed or wild type, Western blot assay) PMID:18753627

Phenotype: increased duration of protein phosphorylation during cellular response to hydroxyurea
A cellular process phenotype observed in the vegetative growth phase of the life cycle in which the duration of protein phosphorylation is longer than normal during a cellular response to hydroxyurea. All phosphorylation may be affected, or only phosphorylation of specific proteins, or even specific sites within specific proteins.
Identifier: FYPO:0004002
Synonyms: increased duration of protein phosphorylation during cellular response to HU; increased duration of protein phosphorylation during cellular response to hydroxyurea during vegetative growth; prolonged protein phosphorylation during cellular response to hydroxyurea
Parent terms: is a increased duration of protein modification during vegetative growth
